GAD Gene-Disease Associations
Organism: Homo sapiens
Source: Harmonizome
Gene-disease associations curated from genetic association studies

GATM, JAG1, SHROOM3, AFG2B, UMOD (renal function and chronic kidney disease; disease cluster belonging to disease group renal (Genetic Association Database))
FASN, INS (insulin resistance; obesity; weight gain; disease cluster belonging to disease group metabolic (Genetic Association Database))
MEFV, NLRP3 (colitis, ulcerative; crohn disease; familial mediterranean fever; inflammatory bowel diseases; disease cluster belonging to disease group immune (Genetic Association Database))
MLH1, MSH2 (colorectal neoplasms; disease susceptibility; gastrointestinal neoplasms; stomach neoplasms; disease cluster belonging to disease group cancer (Genetic Association Database))
C7 (c7 deficiency)
F2, F5, MTHFR (activated protein c resistance; thrombophilia; disease cluster belonging to disease group cardiovascular (Genetic Association Database))
LPL (carotid artery diseases; diabetes mellitus; ischemic attack, transient; transient ischemic attack; disease cluster belonging to disease group cardiovascular (Genetic Association Database))
LBP (endocarditis, bacterial; gram-positive bacterial infections; staphylococcal infections; disease cluster belonging to disease group infection (Genetic Association Database))
ACE, NOS3 (atherosclerosis, coronary; hypertension; fabry's disease; disease cluster belonging to disease group cardiovascular (Genetic Association Database))
DRD2 (alcoholism; basal ganglia diseases; disease cluster belonging to disease group chemdependency (Genetic Association Database))
F7 (triglycerides; coagulation factor vii; phospolipids; disease cluster belonging to disease group metabolic (Genetic Association Database))
KIT (gastrointestinal stromal tumors; liver neoplasms; lung neoplasms; neoplasm recurrence, local; neoplasm seeding; neoplasm, residual; splenic neoplasms; disease cluster belonging to disease group cancer (Genetic Association Database))
CD14 (chlamydia pneumoniae infection; disease cluster belonging to disease group infection (Genetic Association Database))
IGHV1-69 (leukemia, lymphocytic, chronic, b-cell; lymphoproliferative disorders; disease cluster belonging to disease group cancer (Genetic Association Database))
CYSLTR1, LTC4S (asthma; drug hypersensitivity; hypersensitivity, immediate; urticaria; disease cluster belonging to disease group immune (Genetic Association Database))
DRD2, IL1B, IL1RN (tic; combined vocal and multiple motor; tourette syndrome; disease cluster belonging to disease group psych (Genetic Association Database))
F2, F5 (pregnancy complications, cardiovascular; venous thrombosis; disease cluster belonging to disease group cardiovascular (Genetic Association Database))
GCK (glucose; birth weight; disease cluster belonging to disease group metabolic (Genetic Association Database))
F13A1 (coronary fibrinolysis; disease cluster belonging to disease group cardiovascular (Genetic Association Database))
ABCB1, CYP2D6, DRD2, HTR2A, HTR2C (treatment response in psychotic patients; disease cluster belonging to disease group unknown (Genetic Association Database))
IL10 (b-cell lymphomas; lymphoma, b-cell; lymphoma, large b-cell, diffuse; lymphoma, large-cell, diffuse; disease cluster belonging to disease group cancer (Genetic Association Database))
NOS3 (blood pressure, arterial; left ventricular mass; disease cluster belonging to disease group cardiovascular (Genetic Association Database))
FSCN2 (autosomal dominant macular degeneration; disease cluster belonging to disease group other (Genetic Association Database))
VEGFA (ascites; liver cirrhosis; disease cluster belonging to disease group unknown (Genetic Association Database))
CETP (cholesteryl ester transfer protein plasma lipid levels; disease cluster belonging to disease group other (Genetic Association Database))
KLK3 (prostate cancer; prostate specific antigen; disease cluster belonging to disease group cancer (Genetic Association Database))
MC4R (cachexia; gastrointestinal neoplasms; leukemia; lymphoma; neoplasms; disease cluster belonging to disease group cancer (Genetic Association Database))
CFTR (infertility, male; urogenital abnormalities; disease cluster belonging to disease group reproduction (Genetic Association Database))
CYP1A1 (leukemia; precursor cell lymphoblastic leukemia-lymphoma; disease cluster belonging to disease group cancer (Genetic Association Database))
ACE, CXCL12, UCP2 (proliferative diabetic retinopathy)
